Tetradioxin
Homo sapiens, DSigDB

Evidence: ChEMBL activity

Targets (1):
- AHR (aryl hydrocarbon receptor)
